Set: MEL-HO
Species: Homo sapiens
Database: Harmonizome dataset COSMIC Cell Line Gene Mutation Profiles
Description: Human melanoma; established from the primary tumor of a woman with melanoma in 1976; cells express mRNA of the oncogene c-myc. (BRENDA Tissue and Enzyme Source Ontology, BTO_0001587)
Set type: cell line
Association: gene-cell line associations by mutation of gene in cell line
Measurement: gene mutation by data aggregation

Genes (387):
ACAD11, ACADM, ACBD3, ACP4, ACP5, ACSS3, ACTL7B, ADCY10, ADGRB3, ADGRL3, ADGRL4, ADK, AEBP1, AGBL1, AGK, AHNAK2, AICDA, AKAP13, AKAP9, ALB, ANK2, ANKLE1, ANKRD26, ANO4, AOAH,
AOX1, APBA2, AQP1, ARHGAP25, ARID5B, ARNT, ARR3, ASXL3, ATCAY, ATN1, ATP11A, AVIL, B4GALNT4, BAZ1A, BCAR3, BLTP1, BMP15, BNIP1, BRAF, BUB1B, CACNA1E, CACNA2D3, CACNB2, CAPS2, CBLC,
CCDC158, CCDC73, CCNL2, CD209, CD244, CD79A, CD93, CDH18, CDH23, CEP250, CEP290, CLPP, CMKLR1, CNGA1, CNOT12, CNTNAP1, COL11A1, COL1A2, COL3A1, COLEC11, COPB2, CPSF2, CRIM1, CSPG4, CSPP1,
CYP4V2, DCDC1, DDI1, DGAT1, DIAPH1, DIO3, DIS3, DISC1, DISP3, DKKL1, DMD, DNAAF5, DNAH11, DNAH7, DNAH8, DNAH9, DNAJC6, DRC7, DSCAM, DST, DUOX1, DYSF, EARS2, ECSIT, EDDM3A,
EGR1, EIF2D, EIF4A1, ELF4, ENAH, ENAM, ENPP3, EP400, EPB41L1, ERICH6, ESS2, EWSR1, EXD2, EXTL1, FANCM, FARSB, FBXW4, FMN2, FMO6P, FNDC3B, FOXR2, FPR2, FRG1BP, FRMPD4, FTMT,
FZD3, GAA, GABRA2, GBE1, GCOM1, GDPD5, GHR, GIMAP5, GLT8D2, GNL3, GOLGA3, GRID2, GRM7, GSTA2, GUF1, GYG2, HBG2, HEATR1, HJURP, HKDC1, HTT, HYDIN, IARS1, ICAM3, IDH2,
IGHMBP2, IL2, ILDR1, ING1, IQCE, ITGAX, ITSN1, JPH1, KIAA1549, KIAA2013, KLHL40, KLK13, KLK2, KRABD2, KRTAP10-6, KRTAP5-2, KSR2, LAMA3, LCN9, LDHAL6A, LIMK1, LIN9, LMOD2, LMOD3, LOXHD1,
LRP2, LRRC27, LRRK1, LTBP2, LTK, LYST, MACF1, MAGEC1, MAK16, MAML2, MAMLD1, MAN1A1, MAP1B, MAP2K4, MAP2K7, MAP3K13, MAP3K15, MAP7D3, MARK2, MAST1, MED27, MEGF11, MIA2, MLST8, MORC1,
MRGPRX1, MRPS25, MTUS2, MUC12, MUC16, MUC4, MUC6, MYH6, MYO18B, MYO3B, MYRIP, MYT1, NAA25, NCAM2, NCOA5, NDST4, NDUFB8, NEK5, NETO1, NFX1, NLRP14, NOM1, NOX4, NPR2, OBSCN,
ODAD2, OPTC, OR14J1, OR1L4, OR1L6, OR2C3, OR2W3, OR4K14, OR51V1, OR5AC2, OR5D14, OR5T2, OR5T3, OR8A1, OTUB2, PAPPA2, PARK7, PCDHB2, PCDHB8, PCNX1, PCSK5, PDE6C, PDE9A, PEX5L, PFKFB1,
PKD1L1, PKHD1L1, PLA2G4D, PLCXD3, PLIN3, PLXNA4, PMS1, PNKD, PNOC, POLR2I, POLR2M, PPARGC1B, PPFIBP2, PPIC, PPP1R13L, PRAMEF12, PRDM11, PROX2, PRSS33, PSEN2, PSIP1, PTEN, PYHIN1, QSER1, RALYL,
RANBP2, REV1, RHBDL3, RHBG, RIPK3, RMND1, RNF213, ROBO4, ROR2, ROS1, RPL10, RREB1, RRN3, RSPH4A, SALL3, SAMD12, SAMD3, SAP130, SBNO2, SCIN, SCN3A, SCN5A, SEC31A, SEC62, SEL1L3,
SERPINB2, SERPINH1, SET, SGK1, SH3BGRL, SHANK1, SIRAL2, SLA2, SLC10A2, SLC60A1, SLITRK6, SMAP1, SMYD2, SNX25, SOX6, SPHKAP, SRPX, SRRM4, SSTR3, ST6GAL1, STARD9, STAT2, STK31, STYK1, SVEP1,
SYCP2L, SYDE1, SYTL4, SZT2, TACC2, TANC2, TAS2R16, TBC1D1, TBC1D9B, TBP, TDG, TEDDM1, TIAM2, TLE1, TLL1, TMC7, TMCC2, TMEM176A, TMSB4XP8, TNC, TNNC2, TNR, TNRC6A, TRHDE, TRIM71,
TRMT6, TRMU, TRPC3, TRPC7, TRRAP, TTC6, TTN, UBASH3A, UNC13C, USP34, VARS1, VMO1, VRK1, VSX1, VWA5B2, WDHD1, WDPCP, WDR62, XCL1, YJU2, ZBBX, ZBED2, ZBTB14, ZFYVE19, ZMAT3,
ZNF208, ZNF234, ZNF236, ZNF267, ZNF268, ZNF285, ZNF534, ZNF711, ZNF775, ZNFX1, ZSCAN1, ZSCAN4
